GO0044292 dendrite terminus
Homo sapiens, miEAA, miRWalk GO mature

microRNAs (2):
hsa-miR-1-3p, hsa-miR-148b-3p
